# hair cell differentiation

Organism: Homo sapiens
Source: Harmonizome dataset GO Biological Process Annotations 2015
Set type: biological process

The process in which a relatively unspecialized cell acquires specialized features of a hair cell. (Gene Ontology, GO_0035315)

Genes (15):
CTNNB1, CUX1, ERCC2, ERCC3, GFI1, GRXCR1, HES5, JAG1, MCOLN3, MYO6, PITX2, POU4F3, SPINK5, USH1C, USH2A

Link: http://amigo.geneontology.org/amigo/term/GO:0035315
